Regulator: CITED1 (Cbp/p300 interacting transactivator with ED-rich tail 1)
Species: Homo sapiens
Database: RegNetwork

Targets (6):
- CREBBP (CREB binding lysine acetyltransferase)
- EP300 (EP300 lysine acetyltransferase)
- ESR1 (estrogen receptor 1)
- HSPA8 (heat shock protein family A (Hsp70) member 8)
- SMAD4 (SMAD family member 4)
- TFAP2C (transcription factor AP-2 gamma)
